# ADP transport

Organism: Xenopus tropicalis
Source: Gene Ontology annotations
Aspect: biological process
Evidence codes: IBA biological aspect of ancestor; ISS sequence or structural similarity

The directed movement of ADP, adenosine diphosphate, into, out of or within a cell, or between cells, by means of some agent such as a transporter or pore.

Genes annotated directly (4):
- slc25a23 (solute carrier family 25 member 23): involved in, IBA
- slc25a24 (solute carrier family 25 member 24): involved in, IBA
- slc25a25 (solute carrier family 25 member 25): involved in, IBA
- slc25a42 (solute carrier family 25 member 42): acts upstream of or within, ISS

Further genes annotated to more specific terms (2):
- slc25a4 (solute carrier family 25 member 4)
- slc25a5 (solute carrier family 25 member 5)

Identifier: GO:0015866
Parent terms: is a purine ribonucleotide transport; is a adenine nucleotide transport
Child terms with annotated genes: mitochondrial ADP transmembrane transport (2)
